Set: Human papillomavirus 110 E2 protein (gene: E2)
Species: Homo sapiens
Database: Enrichr library Virus-Host PPI P-HIPSTer 2020
Set type: human proteins that interact, or are predicted to interact, with a virus or viral protein
Resource: http://phipster.org/

Genes (61):
APP, ARHGEF4, ATM, B2M, BAG3, BRCA1, BRDT, CBX5, CD8A, CDK2, CSNK2A1, DYNLL1, ELAVL1, ESR1, EZR, FN1, GABARAP, GRB2, GSK3B, HNRNPA0, HNRNPA1, HNRNPA2B1, HNRNPA3, HNRNPH2, HNRNPR,
HSP90AA1, ITGA4, LILRB1, LRRK2, MDM2, MSN, NUCLEOLIN, PFAS, RB1, RBL1, RBL2, RPL23, RPS20, SFN, SFPQ, SRC, SRSF3, STAT1, STAT3, TARS1, TERF1, TERF2, TRIB3, TRIM28, TTN,
U2AF2, UBD, VARS1, VCAM1, VCP, YWHAB, YWHAE, YWHAG, YWHAH, YWHAQ, YWHAZ
